# sideroblastic anemia with B-cell immunodeficiency, periodic fevers, and developmental delay

Organism: Xenopus tropicalis
Source: Alliance of Genome Resources disease annotations
Evidence codes: IEA electronic annotation

A sideroblastic anemia characterized by onset of severe sideroblastic anemia in the neonatal period or infancy, has material basis in autosomal recessive inheritance of homozygous or compound heterozygous mutation in the TRNT1 gene on chromosome 3p26.

Associated genes (1):
- trnt1 (tRNA nucleotidyl transferase, CCA-adding, 1): implicated via orthology, IEA based on CCA1 (Sce), TRNT1 (Hsa), trnt1 (Dre)

Identifier: DOID:0080209
Synonyms: SIFD
Parent terms: is a autosomal recessive disease; is a primary immunodeficiency disease; is a sideroblastic anemia; is a Fever; is a Developmental Disabilities
